BHLHE22 (basic helix-loop-helix family member e22)
Homo sapiens, ChEA3 tissue library, hematopoietic

Content: genes co-expressed with the factor in samples of this tissue

Co-expressed genes (300):
RBMY2QP, PRKCSH, OR8H1, OR8I1P, CALB2, RP11-88E18.1, PTGER1, HPGD, LHB, FAM43B, RAVER1, IRX1, FEV, MTRF1LP2, OR2H2, CRB2, RPS17P1, POLRMTP1, OR8K3, AC104389.2, TPSG1, NTRK1, CHD5, PPAN, GABRQ,
CARM1, DNM2, OR10H1, ZNF653, PTGER3, NYAP1, CICP17, ENPP3, SPTBN2, SMARCA4, SMARCA2, DMRTA2, GLUL, KHSRP, ZNF861P, ECSIT, NEO1, RPS6, PGLYRP3, SP9, ANGPTL6, DNMT1, GCGR, LMBRD2, ICAM5,
ZNF768, SPATA31F3, NR2F2, KEAP1, CTD-2054N24.1, HPSE2, CDKN2C, LRP11, MYO16, UBXN6, CDC37, CTB-60B18.6, AC002310.11, SEPTIN8, LYL1, MGAT3, KCNK5, APOE, GDF2, SH3GL1, ELAVL1, AGPAT3, CH507-9B2.5, FEM1AP1, TFR2,
RP11-350J20.9, RP11-844P9.2, RCL1, PPAN-P2RY11, CTD-2224J9.7, FAM171A1, MED25, AQP2, KRT33A, RBMY2OP, MRPL4, IL9, MAS1LP1, RP11-805F19.4, SEPHS2, NACC1, YBX1, OR2AE1, C8G, UBE2SP1, AC007919.18, ILF3, HAUS6, CTD-3214H19.4, DCAF15,
HSPG2, RAB6B, TOR4A, RP11-746P2.3, MLLT1, RP11-815J4.7, MAP2K7, AC104073.1, COL9A2, MINPP1, DOCK6, FGFR3, UBE2SP2, SNAPC2, HOXD12, ITGA2B, PFKL, RAD23B, AGT, PIM1, KLHDC7A, GABRE, CKB, TEX15, HBG2,
ENTHD1, RHAG, CALM3, RP11-203F10.1, RBMY2TP, DUXAP4, RP11-259P6.3, SLC19A1, RP11-108F13.2, RP11-598D12.5, FKBP8, JAK2, KCNN4, AKT1S1, NXN, RP13-395E19.2, PCSK9, RP5-947P14.2, PPP1R26, KRT1, AFDN, TOMM40, PALM2AKAP2, TRIM28, UBE2M,
OTX1, ATAD3A, OTOP2, DNM1P50, DLC1, RRBP1, SCAF1, PIN1, UBE2U, HBG1, TAL1, BAG6, PSMD3, SOSTDC1, AGAP1, KCNJ8, GRAP2, ISOC2, PLIN3, MTND4LP16, NXF3, CHERP, FOXD4L1, SPATC1L, GATA2,
WASH6P, LONP1, SNRPGP2, KCNH2, IL17REL, AKAP8L, TGM2, YIPF2, GABRG2, TMCC2, PRRC2A, PPP3R1, E2F6P4, NIBAN2, RPL7P1, HNRNPUL1, NUTM2A, ZNF628, ROBO2, ASIC3, CPSF1, GTF2F1, NUTM2E, AGPAT5, HERC2P2,
SERBP1, VN1R71P, AK3, HOXD13, TBC1D3K, CACNA1I, GJA5, RIPOR3, RANBP3, CTD-2278I10.6, IHH, GATA5, SLCO4A1, KRI1, SPRR2G, YPEL4, EIF3G, RPL36, CTXN1, SBK2, RPS2, GSK3A, EPOR, SACK1D, DMRT3,
SIGLEC6, NOC2L, SOX21, PLPP6, HMGN1, HBBP1, LPAR5, FAM131C, FOXD4, RRP1, RP11-101E3.5, RBBP4P5, ERMP1, PTPN1, TYK2, TMEM201, HS2ST1, EIF5A, ARFGAP1, EPS8L3, ISYNA1, SNRPEP2, RP11-10A2.1, BMP2K, CTU1,
TLNRD1, PKN1, RNF152P1, DUS3L, GLYATL3, KCTD9P6, RP11-776A13.4, HDAC2, RP11-441A11.1, RP4-551E13.2, OR11N1P, RP11-157E21.3, OR2BH1P, AC005033.6, DSCAM, ZBTB12, ZNG1A, ASTN1, RCC2, CERS2, PTCD2P2, EPN1, AC012497.2, VASP, HSP90AA6P,
RPL32P35, MAN2A2, PGAP4, SMIM17, WDR5, FAM89A, LSM3P3, DBN1, TMPRSS11F, QSOX2, MTND6P13, GMPR, EIF4G1, GUK1, PTGES3, AHCYL1, SPN, ARHGEF2, MICALL2, GNAT3, NELFB, NUCKS1, RRAGA, TFRC, PTBP3
